Phenotype: abnormal right subclavian artery morphology
Species: Mus musculus
Database: Mouse Genome Informatics, Mammalian Phenotype annotations of single-gene genotypes
Description: any structural anomaly of the artery that normally extends from the brachiocephalic artery to the right side of the body
Identifier: MP:0010487
Synonyms: abnormal RSA morphology
Parent terms: is a abnormal subclavian artery morphology
Child terms with annotated genes: aberrant origin of the right subclavian artery (34); absent right subclavian artery (3)

Genes whose perturbation gives this phenotype (9):
- b2b1249Clo: b2b1249Clo/b2b1249Clo
- b2b2736Clo: b2b2736Clo/b2b2736Clo
- b2b2966Clo: b2b2966Clo/b2b2966Clo
- Cfc1 (cryptic, EGF-CFC family member 1): Cfc1<b2b2736.1Clo>/Cfc1<b2b2736.1Clo>
- Dnah5 (dynein, axonemal, heavy chain 5): Dnah5<b2b2925Clo>/Dnah5<b2b2925Clo>
- Foxh1 (forkhead box H1): Foxh1<b2b2662Clo>/Foxh1<b2b2662Clo>
- Lama5 (laminin, alpha 5): Lama5<b2b2966.1Clo>/Lama5<b2b2966.1Clo>
- Rere (arginine glutamic acid dipeptide (RE) repeats): Rere<eyes3>/Rere<om> PMID:23451234
- Tbx1 (T-box 1): Tbx1<tm1Bld>/Tbx1<+> PMID:34050709

Further genes annotated to more specific terms (34):
Pax9, Tgfb2, H13, Tcf7l2, Rala, Nsun2, Vangl2, Chrd, Prmt7, Myo9a, Sec24b, Vegfa, Morc2a, Edn1, Gbx2, Pax3, Kat6a, Tfap2a, Aldh1a2, Cited2, Col4a2, Plxnd1, Hoxa1, Ece1, Crkl,
Chtop, Brd2, Ltap1, Cmip, Fgf15, Del(16Dgcr2-Hira)1Rak, Fbln1, Ednra, Eya1
